developmental delay, impaired speech, and behavioral abnormalities, with or without seizures
Homo sapiens, GenCC gene-disease validity submissions

Identifier: MONDO:0859263

Genes (1):
- ARFGEF1 (ARF guanine nucleotide exchange factor 1): strong (autosomal dominant, Ambry Genetics); definitive (autosomal dominant, Illumina) PMID:31678406 PMID:34113008; strong (autosomal dominant, Labcorp Genetics (formerly Invitae)) PMID:28135719 PMID:31175295; strong (autosomal dominant, G2P) PMID:34113008; 2 more
